Organism: Sus scrofa
Source: Gene Ontology annotations
Aspect: molecular function
Evidence codes: IEA electronic annotation

Genes annotated directly: enables, IEA (7):
- ATP8B2 (ATPase phospholipid transporting 8B2)
- LOC100156421 (phospholipid-transporting ATPase FetA)
- ATP10A (ATPase phospholipid transporting 10A (putative))
- ATP10B (ATPase phospholipid transporting 10B (putative))
- ABCA3 (ATP binding cassette subfamily A member 3)
- ATP8B4 (ATPase phospholipid transporting 8B4 (putative))
- ATP8B1 (ATPase phospholipid transporting 8B1)

GO term: phosphatidylcholine flippase activity
Catalysis of the movement of phosphatidylcholine from the exoplasmic to the cytosolic leaflet of a membrane, using energy from the hydrolysis of ATP.
Identifier: GO:0140345
Synonyms: phosphatidylcholine flippase activity (exoplasmic to cytosolic leaflet)
Parent terms: is a phosphatidylcholine intramembrane carrier activity; is a glycerophospholipid flippase activity
